# cytoskeleton of presynaptic active zone

Organism: Xenopus tropicalis
Source: Gene Ontology annotations
Aspect: cellular component
Evidence codes: IBA biological aspect of ancestor

The specialized cytoskeletal matrix of the presynaptic active zone. It has specialized functions in organizing synaptic events such as immobilisation or translocation of synaptic vesicles, and assembling active zone components. It is believed to form a molecular scaffold that organizes neurotransmitter release sites.

Genes annotated directly (2):
- bsn (bassoon presynaptic cytomatrix protein): is active in, IBA
- pclo (piccolo presynaptic cytomatrix protein): is active in, IBA

Identifier: GO:0048788
Synonyms: active zone cytomatrix; pre-synaptic cytoskeletal matrix assembled at active zones; presynaptic cytomatrix assembled at active zones; presynaptic cytoskeletal matrix; presynaptic cytoskeletal matrix assembled at active zones
Parent terms: is a cortical cytoskeleton; is a presynaptic cytoskeleton; part of presynaptic active zone cytoplasmic component
